GO term: positive regulation of macroautophagy
Species: Saccharomyces cerevisiae S288C
Database: Gene Ontology annotations
Description: Any process, such as recognition of nutrient depletion, that activates or increases the rate of macroautophagy to bring cytosolic macromolecules to the vacuole/lysosome for degradation.
Identifier: GO:0016239
Synonyms: positive regulation of starvation-induced autophagy; up regulation of macroautophagy; up-regulation of macroautophagy; upregulation of macroautophagy
Parent terms: is a positive regulation of autophagy; is a regulation of macroautophagy
Regulates: positively regulates macroautophagy
Child terms with annotated genes: positive regulation of autophagosome assembly (9)
Aspect: biological process
Evidence codes: IBA biological aspect of ancestor; IGI genetic interaction; IMP mutant phenotype; NAS non-traceable author statement

Genes annotated directly (15):
- ATG23 (Atg23p): involved in, IMP PMID:14734026
- CHO1 (CDP-diacylglycerol-serine O-phosphatidyltransferase): involved in, IMP PMID:41176028
- CLG1 (Clg1p): involved in, IMP PMID:20417603; NAS PMID:20417603
- EPL1 (Epl1p): involved in, IMP PMID:22539722
- ESA1 (NuA4 histone acetyltransferase complex catalytic subunit ESA1): involved in, IMP PMID:22539722
- FAR11 (Far11p): involved in, IMP PMID:22782902
- PBS2 (mitogen-activated protein kinase kinase PBS2): acts upstream of or within, IMP PMID:40524543
- PCL1 (Pcl1p): involved in, IMP PMID:20417603
- PHO85 (cyclin-dependent serine/threonine-protein kinase PHO85): involved in, IMP PMID:20417603; NAS PMID:20417603
- RPD3 (histone deacetylase RPD3): involved in, IMP PMID:22539722
- RTC1 (Rtc1p): involved in, IBA
- SNF1 (AMP-activated serine/threonine-protein kinase catalytic subunit SNF1): involved in, IMP PMID:11486014
- TRS33 (Trs33p): involved in, IGI with TRS33 PMID:27672095; IMP PMID:27672095
- VPS51 (Vps51p): involved in, IMP PMID:12446664
- VPS52 (Vps52p): involved in, IMP PMID:12446664

Complexes and other annotated entities (1):
- CLG1-PHO85 kinase complex: involved in, NAS PMID:20417603

Further genes annotated to more specific terms (9):
- ATG17 (protein kinase regulatory subunit ATG17)
- RTS1 (protein phosphatase 2A regulatory subunit RTS1)
- PIK1 (1-phosphatidylinositol 4-kinase)
- CDC55 (protein phosphatase 2A regulatory subunit CDC55)
- ATG11 (autophagy protein ATG11)
- PPH21 (phosphoprotein phosphatase 2A catalytic subunit PPH21)
- YVH1 (tyrosine protein phosphatase YVH1)
- PPH22 (phosphoprotein phosphatase 2A catalytic subunit PPH22)
- CDC14 (phosphoprotein phosphatase CDC14)
